Organism: Schizosaccharomyces pombe
Source: PomBase single-locus phenotype annotations

Genes whose perturbation gives this phenotype (1):
- bub1 (protein kinase Bub1): bub1delta (deletion, Chromatin immunoprecipitation experiment) PMID:40520116

Phenotype: FYPO:0010054
Identifier: FYPO:0010054
